KIAA1614-AS1
Homo sapiens, Enrichr library lncHUB lncRNA Co-Expression

Set type: genes whose expression correlates most with the named gene across public RNA-seq samples
Resource: https://amp.pharm.mssm.edu/lnchub/

Genes (100):
- AGPAT1 (1-acylglycerol-3-phosphate O-acyltransferase 1)
- AMPD2 (adenosine monophosphate deaminase 2)
- AP1M1 (adaptor related protein complex 1 subunit mu 1)
- ARL2 (ARF like GTPase 2)
- ATP6V0A1 (ATPase H+ transporting V0 subunit a1)
- ATP6V1B2 (ATPase H+ transporting V1 subunit B2)
- B4GAT1 (beta-1,4-glucuronyltransferase 1)
- BEGAIN (brain enriched guanylate kinase associated)
- BSCL2 (BSCL2 lipid droplet biogenesis associated, seipin)
- C16orf86 (chromosome 16 open reading frame 86)
- C4orf50 (chromosome 4 open reading frame 50)
- CABLES1 (Cdk5 and Abl enzyme substrate 1)
- CCR10 (C-C motif chemokine receptor 10)
- CDK5R2 (cyclin dependent kinase 5 regulatory subunit 2)
- CELF3 (CUGBP Elav-like family member 3)
- CELF6 (CUGBP Elav-like family member 6)
- CEMP1 (cementum protein 1)
- CHGA (chromogranin A)
- CHGB (chromogranin B)
- CHRNA3 (cholinergic receptor nicotinic alpha 3 subunit)
- CLCN7 (Cl-/H+ antiporter 7)
- CNNM1 (cyclin and CBS domain divalent metal cation transport mediator 1)
- CYGB (cytoglobin)
- DBH (dopamine beta-hydroxylase)
- DISP2 (dispatched RND transporter family member 2)
- DRC4 (dynein regulatory complex subunit 4)
- DRD2 (dopamine receptor D2)
- ESS2 (ess-2 spliceosome associated protein)
- FAM163A (family with sequence similarity 163 member A)
- FAM53B (family with sequence similarity 53 member B)
- FLYWCH1 (FLYWCH-type zinc finger 1)
- GPR61 (G protein-coupled receptor 61)
- GPRASP1 (G protein-coupled receptor associated sorting protein 1)
- GYPC (glycophorin C (Gerbich blood group))
- HABP4 (hyaluronan binding protein 4)
- HACL2 (2-hydroxyacyl-CoA lyase 2)
- HAND2 (heart and neural crest derivatives expressed 2)
- HDAC5 (histone deacetylase 5)
- HEXIM2 (HEXIM P-TEFb complex subunit 2)
- HNRNPUL2-BSCL2 (HNRNPUL2-BSCL2 readthrough (NMD candidate))
- HSD17B14 (hydroxysteroid 17-beta dehydrogenase 14)
- IFI27L2 (interferon alpha inducible protein 27 like 2)
- INSM2 (INSM transcriptional repressor 2)
- KCNG4 (potassium voltage-gated channel modifier subfamily G member 4)
- KIAA1614 (KIAA1614)
- KLHL22 (kelch like family member 22)
- L1CAM (L1 cell adhesion molecule)
- LURAP1 (leucine rich adaptor protein 1)
- MAB21L1 (mab-21 like 1)
- MAP2K5 (mitogen-activated protein kinase kinase 5)
- MXD4 (MAX dimerization protein 4)
- NAT14 (N-acetyltransferase 14 (putative))
- NDUFB8 (NADH:ubiquinone oxidoreductase subunit B8)
- NDUFS7 (NADH:ubiquinone oxidoreductase core subunit S7)
- NENF (neudesin neurotrophic factor)
- NEUROD4 (neuronal differentiation 4)
- NPM2 (nucleophosmin/nucleoplasmin 2)
- NSMCE3 (NSE3 component of SMC5/6 complex)
- NT5DC2 (5'-nucleotidase domain containing 2)
- P2RX6 (purinergic receptor P2X 6)
- PCBP3 (poly(rC) binding protein 3)
- PDZD7 (PDZ domain containing 7)
- PHOX2A (paired like homeobox 2A)
- PHOX2B (paired like homeobox 2B)
- PKD1 (polycystin 1, transient receptor potential channel interacting)
- PLCD4 (phospholipase C delta 4)
- PLPP7 (phospholipid phosphatase 7 (inactive))
- PNMA6A (PNMA family member 6A)
- PPP2R5B (protein phosphatase 2 regulatory subunit B'beta)
- PRCD (photoreceptor disc component)
- PROKR1 (prokineticin receptor 1)
- PRRT4 (proline rich transmembrane protein 4)
- RENBP (renin binding protein)
- RGS12 (regulator of G protein signaling 12)
- RILPL1 (Rab interacting lysosomal protein like 1)
- RIMBP2 (RIMS binding protein 2)
- RNASEK (ribonuclease K)
- SCG2 (secretogranin II)
- SHC1 (SHC adaptor protein 1)
- SHF (Src homology 2 domain containing F)
- SMIM29 (small integral membrane protein 29)
- STOML1 (stomatin like 1)
- SYDE1 (synapse defective Rho GTPase activating protein 1)
- SYT4 (synaptotagmin 4)
- TH (tyrosine hydroxylase)
- TLX2 (T cell leukemia homeobox 2)
- TMEM179 (transmembrane protein 179)
- TMEM198 (transmembrane protein 198)
- TMEM201 (transmembrane protein 201)
- TMIE (transmembrane inner ear)
- TMOD1 (tropomodulin 1)
- TPBGL (trophoblast glycoprotein like)
- TRAPPC12 (trafficking protein particle complex subunit 12)
- TSTD2 (thiosulfate sulfurtransferase like domain containing 2)
- TUB (TUB bipartite transcription factor)
- VAT1 (vesicle amine transport 1)
- VEGFB (vascular endothelial growth factor B)
- VPS11 (VPS11 core subunit of CORVET and HOPS complexes)
- VWA5B2 (von Willebrand factor A domain containing 5B2)
- ZSWIM9 (zinc finger SWIM-type containing 9)
